Gene list: MP_LARGE_FONTANELLES
Species: Mus musculus
Database: MSigDB 2026.2.Mm, Mammalian Phenotype Ontology
Description: an abnormally increased size of one or more fontanelles for age-related norms, generally resulting from delayed or incomplete fontanelle closure
Exact source: MP:0030388

Members (16):
- Dlx5 (distal-less homeobox 5)
- Rps6ka3 (ribosomal protein S6 kinase A3)
- Sik3 (SIK family kinase 3)
- Dnmt3b (DNA methyltransferase 3B)
- Itgb1bp1 (integrin beta 1 binding protein 1)
- Crebbp (CREB binding protein)
- Atf4 (activating transcription factor 4)
- Tgfb2 (transforming growth factor, beta 2)
- Thra (thyroid hormone receptor alpha)
- Ctsk (cathepsin K)
- Bnc2 (basonuclin zinc finger protein 2)
- Runx2 (runt related transcription factor 2)
- Pmm2 (phosphomannomutase 2)
- Ibsp (integrin binding sialoprotein)
- Msx1 (msh homeobox 1)
- Sh3pxd2b (SH3 and PX domains 2B)
